Organism: Homo sapiens
Source: Alliance of Genome Resources disease annotations
Evidence codes: IAGP association of genotype and phenotype; IDA direct assay; IEA electronic annotation; IEP expression pattern; IGI genetic interaction

Associated genes (19):
- MYH13 (myosin heavy chain 13): implicated via orthology, IEA based on Mhc (Dme)
- VCP (valosin containing protein): implicated, IAGP PMID:15034582
- CLU (clusterin): implicated, IDA PMID:15912881
- MYH1 (myosin heavy chain 1): implicated via orthology, IEA based on Mhc (Dme)
- MYH4 (myosin heavy chain 4): implicated via orthology, IEA based on Mhc (Dme)
- SOD2 (superoxide dismutase 2): implicated, IDA PMID:11837748
- DAG1 (dystroglycan 1): implicated, IGI PMID:14972325
- CCR2 (C-C motif chemokine receptor 2): marker, IEP PMID:15772970
- MYH3 (myosin heavy chain 3): implicated via orthology, IEA based on Mhc (Dme)
- CD36 (CD36 molecule (CD36 blood group)): marker, IEP PMID:17572512
- MYH15 (myosin heavy chain 15): implicated via orthology, IEA based on Mhc (Dme)
- MYH8 (myosin heavy chain 8): implicated via orthology, IEA based on Mhc (Dme)
- MYH2 (myosin heavy chain 2): implicated via orthology, IEA based on Mhc (Dme) | implicated, IAGP PMID:11114175
- MYH7B (myosin heavy chain 7B): implicated via orthology, IEA based on Mhc (Dme)
- MYH7 (myosin heavy chain 7): implicated via orthology, IEA based on Mhc (Dme)
- TUBG1 (tubulin gamma 1): implicated, IDA PMID:15912881
- FAS (Fas cell surface death receptor): marker, IEP PMID:9450780
- CSNK1A1 (casein kinase 1 alpha 1): marker, IEP PMID:18191026
- MYH6 (myosin heavy chain 6): implicated via orthology, IEA based on Mhc (Dme)

Further genes annotated to more specific terms (12):
ANXA11 EGF GNE HNRNPA1 HNRNPA1L2 HNRNPA1L3 HNRNPA2B1 HNRNPA3 MSI1 MSI2 PSMC5 TNF

Disease: inclusion body myositis
A myositis that is characterized by late onset of skeletal muscle inflammation, weakness, and atrophy with cytoplasmic granules and vacuoles in the muscle.
Identifier: DOID:3429
Synonyms: Hereditary Inclusion Body Myopathy; HIBM; IBM; inclusion body myositides; sporadic inclusion body myopathy; sporadic inclusion body myositis
Parent terms: is a myositis
Child terms with annotated genes: inclusion body myopathy with Paget disease of bone and frontotemporal dementia (12); GNE myopathy (1); congenital myopathy 6 (10)
